Organism: Mus musculus
Source: Gene Ontology annotations
Aspect: biological process
Evidence codes: IEA electronic annotation

Genes annotated directly (1):
- Lyplal1 (lysophospholipase-like 1): involved in, IEA

Further genes annotated to more specific terms (6):
Abhd10, Abhd17a, Abhd17b, Abhd17c, Lypla1, Ppt1

GO term: macromolecule depalmitoylation
The removal of palymitoyl groups from a macromolecule.
Identifier: GO:0098734
Parent terms: is a macromolecule deacylation
Child terms with annotated genes: protein depalmitoylation (7)
